Organism: Caenorhabditis elegans
Source: Gene Ontology annotations
Aspect: biological process
Evidence codes: IBA biological aspect of ancestor; IMP mutant phenotype; ISS sequence or structural similarity

Genes annotated directly (7):
- cyb-3 (G2/mitotic-specific cyclin-B3): involved in, IMP PMID:21124864
- plk-1 (Serine/threonine-protein kinase plk-1): involved in, IMP PMID:10660671
- szy-2 (Protein phosphatase inhibitor 2): involved in, IMP PMID:17446307
- spd-5 (Spindle-defective protein 5): involved in, IMP PMID:16054030; IBA
- mett-10 (U6 small nuclear RNA (adenine-(43)-N(6))-methyltransferase): involved in, IMP PMID:9649522
- spd-2 (Spindle-defective protein 2): involved in, IMP PMID:15068791
- bbs-4 (BBSome complex member bbs-4): involved in, ISS

Genes annotated directly: involved in, IBA (5):
par-6, lin-5, F01G10.5, C09G1.4, H05L14.3

Further genes annotated to more specific terms (18):
- sas-5 (Spindle assembly abnormal protein 5)
- rec-8 (Meiotic recombination protein rec-8)
- sas-4 (Spindle assembly abnormal protein 4)
- htp-1 (HORMA domain-containing protein)
- chp-1 (Cysteine and histidine-rich domain-containing protein 1)
- lis-1 (Lissencephaly-1 homolog)
- him-3 (HORMA domain-containing protein)
- zyg-1 (putative serine/threonine-protein kinase zyg-1)
- sas-6 (Spindle assembly abnormal protein 6)
- htp-2 (HORMA domain-containing protein)
- nud-2 (Protein nud-2)
- let-92 (Serine/threonine-protein phosphatase 2A catalytic subunit)
- R08D7.5 (putative calcium-binding protein R08D7.5)
- ify-1 (Securin-like protein)
- wdr-62
- sep-1 (Separin homolog sep-1)
- F54A3.2 (TOG domain-containing protein)
- zyg-9 (Zygote defective protein 9)

GO term: centrosome cycle
The cell cycle process in which centrosome duplication and separation takes place. The centrosome cycle can operate with a considerable degree of independence from other processes of the cell cycle.
Identifier: GO:0007098
Synonyms: centrosome organisation; centrosome organization
Parent terms: is a cell cycle process; is a microtubule organizing center organization
Child terms with annotated genes: regulation of centriole-centriole cohesion (5); centrosome duplication (11); centrosome separation (3)
